Organism: Caenorhabditis elegans
Source: Gene Ontology annotations
Aspect: molecular function
Evidence codes: IBA biological aspect of ancestor; IEA electronic annotation; ISS sequence or structural similarity

Genes annotated directly (1):
- dhps-1: enables, IEA; ISS; IBA

GO term: deoxyhypusine synthase activity
Catalysis of the reaction: [eIF5A-precursor]-lysine + spermidine = [eIF5A-precursor]-deoxyhypusine + propane-1,3-diamine. Four sub-reactions have been identified,in which the intermediates remain tightly associated with the enzyme: spermidine + NAD+ = dehydrospermidine + NADH; dehydrospermidine + [enzyme]-lysine = N-(4-aminobutylidene)-[enzyme]-lysine + propane-1,3-diamine; N-(4-aminobutylidene)-[enzyme]-lysine + [eIF5A-precursor]-lysine = N-(4-aminobutylidene)-[eIF5A-precursor]-lysine + [enzyme]-lysine; N-(4-aminobutylidene)-[eIF5A-precursor]-lysine + NADH + H+ = [eIF5A-precursor]-deoxyhypusine + NAD+.
Identifier: GO:0034038
Parent terms: is a transferase activity, transferring alkyl or aryl (other than methyl) groups
